Usher syndrome type 1B
Xenopus laevis, Alliance of Genome Resources disease annotations

An Usher syndrome type 1 that has material basis in homozygous or compound heterozygous mutation in the MYO7A gene on chromosome 11q13.

Identifier: DOID:0070655
Synonyms: USH1B; Usher syndrome type IB
Parent terms: is a Usher syndrome type 1
Evidence codes: IEA electronic annotation

Associated genes (1):
- myo7a.L (myosin 7a L homeolog): implicated via orthology, IEA based on MYO7A (Hsa)
